# ZNF334 (zinc finger protein 334)

Organism: Homo sapiens
Source: ChEA3 tissue library, lymphatic
Content: genes co-expressed with the factor in samples of this tissue

Co-expressed genes (300):
RP11-32B5.1, CNTN3, PPM1E, RALYL, RP11-255H23.2, PRRG2, TTC23L, BUD13P1, PIH1D2, DTWD2, SRR, ERI2, ZNF663P, MEMO1P1, IGHV1OR15-3, RP11-329A14.1, RP11-397G5.2, FAM110C, CTD-2561J22.3, PHACTR3, DNAAF8, CTBP2P8, TMLHE, FTH1P12, FTH1P11,
HK2P1, KRT8P31, OR14K1, RP11-540D14.8, RP13-383K5.4, CRIPTOP5, STMN1P1, RP11-326E7.1, TCEAL6, VDAC1P4, THRAP3P1, RP11-117N2.2, RP11-536C10.12, RP11-261C10.8, RP11-46A10.6, AC068522.4, ZFYVE9P1, CTC-329H14.1, TBC1D3JP, CBX3P9, RP11-100N21.1, UNC93B3, FABP5P11, MPRIPP1, FTH1P10,
ADAMTS20, CBX3P1, RP11-228M15.1, PUDPP2, ACSBG2, POLR2CP1, RPL26P19, PDILT, C20orf144, MRO, RPL13AP25, RP11-472B18.1, NPM1P39, NAP1L1P2, IFI27L1, MAB21L1, FADS6, FTH1P20, THRB, RP11-548H18.2, MS4A6E, DMKN, HNRNPA3P6, RP11-618P17.4, SFT2D3,
RP11-216N14.7, TGIF2-RAB5IF, RPL36AP48, KCNS1, ATP8B5P, ZNF840P, HSP90AB3P, RP4-635A23.4, IGHV3-62, RP11-548K23.11, ZNF614, EHF, PMP2, TUBBP2, DISP1, CMTM4, RP5-981L23.2, MYL10, NPY5R, CPEB3, FAM74A4, ENPP5, ZDHHC8BP, RCOR1, RNF6,
CASP14, ADAM3A, ITGB1P1, WASF4P, SNURF, CEP76, CTD-2647E9.1, MYRIP, PRRC1, IGHV3-74, PRUNE2, PDHX, KCND3, PSORS1C1, CAPS2, NUDT16L2P, IMMP2L, DCTN4, CSTL1, RP11-350D17.3, VPS37C, ATP6V1C1, SLC35D4, EIF3FP3, MEGF10,
SPATA6, LOXL3, RP1-154J13.3, CCNP, RP11-526A4.1, EIF4EBP2, PTGFR, WDSUB1, PCDHB11, FLRT3, FAIM, KCNG4, SSR4P1, PEX19, U47924.6, ARHGAP12, TFCP2L1, PEX11G, RP5-877J2.1, CD2AP, CNGA1, UNC5C, PPP1R14C, ZNF20, MAN1A2P1,
CDS1, PTRH2, DSC2, TM2D1, C1orf216, TXNDC16, ZNF835, TFAP2C, SGPL1, LIN7A, SERPINI1, RRAGD, BOLA1, TRIM36, INTS13, IL6STP1, GALK2, AC108868.3, SLC30A8, NNAT, GALNT3, TBC1D12, NPHP1, PKD2L1, NPW,
SSR1, TBL1XR1, ABHD17C, ZNF770, ZNF208, GPR22, GPER1, OPA1, DSG2, FCHO2, SNX33, FRRS1, SLC31A2, CYP46A1, BTF3L4, PTN, TBX19, ZHX1, RPL31P20, CLVS1, MINDY3, GPRASP3, EVI5, AC073052.1, IMPACT,
MORF4L1P1, TCAF1P1, REST, ZNF514, DPM1, TRAPPC6B, BBS7, ZNF112, FPR2, SLC9B1, RP11-545A16.3, RP11-849F2.10, RBMS3, SUPT16H, IFT74, PHKB, MTMR11, CLHC1, CLEC4A, TRUB1, GOLM1, SHLD2P1, PILRA, FGD4, OR13K1P,
EEF1A1P30, AF186192.5, CCDC178, GRHL2, PSMD5, PCDHB5, RBBP8NL, ABRA, RARB, DLG5, CPAMD8, AASDH, SCN7A, FOLR1, AKAP10, CTD-2026D20.3, CH17-260O16.1, MAGT1, ZNF528, AC005033.6, IGKV3-7, SPP2, PKP2, NCEH1, SCGB1D1,
OR1AA1P, SCGB1D2, PROM2, ELMOD1, AP1M2, CWC22, C17orf67, FERMT1, H2BC19P, RP4-700A9.1, GUCY1B1, SLC9A2, DDR1, NUP58, KLK5, RAB4B-EGLN2, MS4A4A, MAGEA11, DLG3, ZNF354C, GLOD5, GPAM, BNIP3P30, TRIM23, GPRIN2,
RP11-887P2.3, ANKRD20A19P, ISM1, KIAA1217, ICAM4, PPP1CB, LGR4, NDUFS5P1, PABPC1P4, OR5AW1P, TSPAN13, NARS1, MRPL35P4, LYRM2, ANKUB1, ZSCAN23, TAF9BP1, GCNT1, ZNF728, ACYP1, PPA1, SERINC3, LPCAT2, ZNF829, NUDT17
